Organism: Homo sapiens
Source: Harmonizome dataset Pathway Commons Protein-Protein Interactions
Set type: interacting protein
Association: protein-protein associations from low-throughput or high-throughput protein-protein interaction data
Measurement: association by data aggregation

Genes (2):
- IL6ST (interleukin 6 cytokine family signal transducer)
- LIFR (LIF receptor subunit alpha)

Gene list: IL31RA
interleukin 31 receptor A. The protein encoded by this gene belongs to the type I cytokine receptor family. This receptor, with homology to gp130, is expressed on monocytes, and is involved in IL-31 signaling via activation of STAT-3 and STAT-5. It functions either as a monomer, or as part of a receptor complex with oncostatin M receptor (OSMR). Several alternatively spliced transcript variants encoding different isoforms have been noted for this gene.[provided by RefSeq, Jun 2011] (NCBI Entrez Gene Database, 133396)
Link: http://www.ncbi.nlm.nih.gov/gene/133396
